Gene class: Arginine biosynthesis
Species: Homo sapiens
Database: Human Protein Atlas

Genes (3):
- ASS1 (argininosuccinate synthase 1)
- OTC (ornithine transcarbamylase)
- ASL (argininosuccinate lyase)
